Organism: Homo sapiens
Source: ChEA3 tissue library, retina
Content: genes co-expressed with the factor in samples of this tissue

Co-expressed genes (300):
UBN2, ZNF292, INO80D, ACVR2A, CHD7, HMBOX1, ZNF638, KMT2C, ATAD2B, PCM1, RFX3, NRXN1, KIF1B, ZNF660, WDFY3, ASH1L, ZBTB37, ZNF678, ATM, TUT4, TTC21B, KIAA1958, FRYL, CLASP2, CSRNP3,
CADPS, SUGT1, ZNF608, QTMAN, CNOT6L, N4BP2, NHLRC2, STXBP5L, TRIM33, PHIP, ST18, ANGPTL1, NBEA, ARMC8, ZNF354C, CLASP1, TET1, ADGRB3, ANKRD36, TRDMT1, MEIS1, MED13L, CENPC, THSD7A, SSBP2,
CRB1, NIPBL, LCORL, FAM184A, ZXDC, ATF7IP, SETD2, SRGAP3, NR2C2, PPFIA2, CNTRL, BDP1, BAZ2B, ZNF141, FZD3, RC3H1, ERCC6L2, CROCCP3, YAF2, TOP2B, MON2, CREB1, MAP3K13, PAPOLG, GLCCI1,
RASGEF1B, REPS1, EPB41, ZNF644, RP11-213G2.3, PAN3, DST, ANKRD26, GRIA4, ANKS1B, STRBP, NUDT3, SHPRH, KAT6A, MAGI1, BLTP1, RBM12B, CNOT2, AKT3, BRAF, KAT6B, ZBTB10, DOP1A, ZMYM2, SP4,
PCF11, P2RY1, ADGRV1, TET2, SLCO5A1, ARID2, EPC2, AMER2, PPP1R9A, ANKRD36C, AGO4, PUM1, CARF, PPM1L, RORB, ZEB2, RP11-1277A3.2, BOD1L1, EMSY, ZNF454, NCOA2, PBX1, MAGI3, ZNF250, BBIP1,
TTLL7, XRN1, NRCAM, HECTD4, CSPP1, ZNF385D, USP37, KANSL1L, ANGEL2, ZNF510, ZNF518A, PHF3, FNTA, ADGRL3, PTBP2, LATS1, CEP350, CPSF6, BIRC6, RP3-403A15.5, ZNF484, MATR3, MAP3K4, SECISBP2, RGS22,
FAM135A, MSL2, LCOR, PLCL2, PTPN4, PCLO, TMEM161B, RSBN1, USP6NL, PREX2, N4BP2L2, PGAP1, RP11-1023L17.1, UBR5, TRMT10B, RBM33, RCOR3, PDIK1L, MEGF10, QSER1, BTBD8, ZNF704, USP42, TRIM13, ZGRF1,
PDS5B, CCDC88A, SEC22A, BHLHE22, CXXC4, PTPRG, CRYBG3, ADGRL2, SCYL3, KALRN, USP34, ZNF33A, MARCHF1, HEATR5B, ZNF596, MAGI2, USP47, ZDHHC21, FOXP2, ZFP62, CCDC66, DNMT3A, ADAM22, TBL1XR1, ACVR2B,
ICA1L, HFM1, RLF, SPICE1, B3GALT2, ANKRD20A2P, KCNA3, MTCL3, KMT2E, WDR33, GTF2I, DISP3, FBXW7, MLLT10, DCHS2, SCAF11, ARID4B, ZSCAN23, HECW2, ZNF654, RP11-33B1.1, DPY19L2, ELF2, NSD1, RSF1,
IGSF9B, PRDM13, AC092835.2, ZNF462, KMT5B, ZBTB20, ARID1B, RNF144A, LRRTM3, TRIM9, ZEB1, MPHOSPH9, ANKRD36B, ILDR2, STAG3, PPP6R3, HMX1, ZNF398, FAM184B, FGD4, KDM5A, TTC23L, RIF1, MYO9A, NIN,
CH17-64J14.4, GPATCH2, CDON, ZBTB44, SENP7, KMT2A, MYCBP2, GTF2IRD2B, GUCY1A2, DCLK2, STAG1, STOX2, RIMBP2, EPHA3, CEP162, NKTR, ZNF197, NPAT, DENND4C, PSPC1, SLC35F1, SNX13, HADHAP1, PURG, CEP97,
ZNF879, GRIK2, HDAC9, PROX1, FUT9, ZNF451, C3orf70, PTAR1, BACH2, SEMA5B, PCDH9, NAA16, ZBTB40, ALMS1P1, UBR3, RIPOR2, RALGAPA1P1, FAM117B, SYNE2, PHF14, ARHGEF26, TDRD6, MAPK8, RASA2, TRMT9B

Transcription factor: POU2F1 (POU class 2 homeobox 1)
